Organism: Homo sapiens
Source: HGNC gene groups

Members (2):
- MIR365A
- MIR365B

Gene group: MicroRNA MIR365 family (MIR365)
References: PMID:21856783.
Identifier: HGNC group 1762
Parent terms: subgroup of MicroRNAs (MIR)
